# interleukin-10 receptor activity

Organism: Canis lupus familiaris
Source: Gene Ontology annotations
Aspect: molecular function
Evidence codes: IBA biological aspect of ancestor; IEA electronic annotation

Combining with interleukin-10 and transmitting the signal from one side of the membrane to the other to initiate a change in cell activity.

Genes annotated directly (2):
- IL10RA (interleukin 10 receptor subunit alpha): enables, IBA; IEA
- IL10RB (interleukin 10 receptor subunit beta): enables, IBA; IEA

Identifier: GO:0004920
Synonyms: IL-10 receptor activity; IL-10R
Parent terms: is a cytokine receptor activity
